Organism: Danio rerio
Source: Gene Ontology annotations
Aspect: biological process
Evidence codes: IMP mutant phenotype; ISS sequence or structural similarity

Genes annotated directly (2):
- fhl2b (four and a half LIM domains 2b): acts upstream of or within, IMP PMID:38431640
- large1 (LARGE xylosyl- and glucuronyltransferase 1): involved in, ISS

Further genes annotated to more specific terms (1):
tmem182a

GO term: skeletal muscle tissue regeneration
The regrowth of skeletal muscle tissue to repair injured or damaged muscle fibers in the postnatal stage.
Identifier: GO:0043403
Parent terms: is a tissue regeneration
Child terms with annotated genes: myotube differentiation involved in skeletal muscle regeneration (1)
